Organism: Danio rerio
Source: Alliance of Genome Resources disease annotations
Evidence codes: IEA electronic annotation

Associated genes (1):
- serpinc1: implicated via orthology, IEA based on SERPINC1 (Hsa); IEA based on SERPINC1 (Hsa), Serpinc1 (Mmu)

Disease: antithrombin III deficiency
A thrombophilia that is characterized by the tendency to form clots in the veins.
Identifier: DOID:3755
Synonyms: antithrombin 3 deficiencies; Antithrombin 3 Deficiency; ANTITHROMBIN DEFICIENCY; Antithrombin III Deficiencies; AT3D; AT III deficiency
Parent terms: is a autosomal dominant disease; is a autosomal recessive disease; is a thrombophilia; is a blood protein disease; is a Inherited Blood Coagulation Disease
